Organism: Homo sapiens
Source: Human Phenotype Ontology gene annotations

Genes with this phenotype in their diseases (1):
- SLC25A20 (solute carrier family 25 member 20): carnitine-acylcarnitine translocase deficiency (OMIM:212138, 6/6)

Phenotype: Reduced tissue carnitine-acylcarnitine translocase activity
Activity of carnitine-acylcarnitine translocase (CACT) in tissues below the lower limit of normal. CACT activity can be measured in multiple tissues.
Identifier: HP:6000574
Parent terms: is a Abnormal tissue enzyme concentration or activity
